# X-linked thrombophilia due to factor IX defect

Organism: Rattus norvegicus
Source: Alliance of Genome Resources disease annotations
Evidence codes: IEA electronic annotation

A thrombophilia characterized by normal levels of F9 antigen, but very high levels of F9 activity that has material basis in hemizygous gain of function mutation in F9 on chromosome Xq27.1.

Associated genes (1):
- F9 (coagulation factor IX): implicated via orthology, IEA based on F9 (Hsa)

Identifier: DOID:0111899
Synonyms: THPH8; THROMBOPHILIA, X-LINKED, DUE TO FACTOR 9 DEFECT
Parent terms: is a X-linked monogenic disease; is a thrombophilia
